Organism: Homo sapiens
Source: miEAA, miRBase Seed family mature

microRNAs (1):
hsa-miR-4325

microRNA set: UGCACUU
